Disease: amyotrophic lateral sclerosis type 22
Species: Mus musculus
Database: Alliance of Genome Resources disease annotations
Description: An amyotrophic lateral sclerosis that has material basis in mutation in the TUBA4A gene on chromosome 2q35.
Identifier: DOID:0060355
Synonyms: ALS 22; ALS22; amyotrohpic lateral sclerosis 22 with or without frontotemporal dementia; amyotrophic lateral sclerosis 22; amyotrophic lateral sclerosis 22 with frontotemporal dementia; amyotrophic lateral sclerosis 22 with or without frontotemporal dementia
Parent terms: is a amyotrophic lateral sclerosis; is a frontotemporal dementia
Evidence codes: IEA electronic annotation

Associated genes (8):
- Tuba1a (tubulin, alpha 1A): implicated via orthology, IEA based on TUB1 (Sce), TUB3 (Sce)
- Tuba1b (tubulin, alpha 1B): implicated via orthology, IEA based on TUB1 (Sce), TUB3 (Sce)
- Tuba1c (tubulin, alpha 1C): implicated via orthology, IEA based on TUB1 (Sce), TUB3 (Sce)
- Tuba3a (tubulin, alpha 3A): implicated via orthology, IEA based on TUB1 (Sce), TUB3 (Sce)
- Tuba3b (tubulin, alpha 3B): implicated via orthology, IEA based on TUB1 (Sce), TUB3 (Sce)
- Tuba4a (tubulin, alpha 4A): implicated via orthology, IEA based on TUB1 (Sce), TUB3 (Sce), TUBA4A (Hsa)
- Tuba8 (tubulin, alpha 8): implicated via orthology, IEA based on TUB1 (Sce)
- Tubal3 (tubulin, alpha-like 3): implicated via orthology, IEA based on TUB1 (Sce), TUB3 (Sce)
